Organism: Homo sapiens
Source: miEAA, NPInter precursor

microRNAs (1):
hsa-mir-206

microRNA set: RP11-486B10.3
